Gene list: PECAPJ15
Species: Homo sapiens
Database: Harmonizome dataset CCLE Cell Line Gene Mutation Profiles
Description: cell line derived from upper_aerodigestive_tract (Cancer Cell Line Encyclopedia)
Set type: cell line
Association: gene-cell line associations by mutation of gene in cell line
Measurement: gene mutation by hybrid capture sequencing

Genes (69):
- ACSL6 (acyl-CoA synthetase long chain family member 6)
- ACVR1B (activin A receptor type 1B)
- ADAM28 (ADAM metallopeptidase domain 28)
- ADGRG4 (adhesion G protein-coupled receptor G4)
- AKAP12 (A-kinase anchoring protein 12)
- ALPK2 (alpha kinase 2)
- ALS2 (alsin Rho guanine nucleotide exchange factor ALS2)
- ARFGEF1 (ARF guanine nucleotide exchange factor 1)
- BCR (BCR activator of RhoGEF and GTPase)
- BICRA (BRD4 interacting chromatin remodeling complex associated protein)
- CACNB2 (calcium voltage-gated channel auxiliary subunit beta 2)
- CCDC170 (coiled-coil domain containing 170)
- CEP43 (centrosomal protein 43)
- CLTCL1 (clathrin heavy chain like 1)
- CREB3L2 (cAMP responsive element binding protein 3 like 2)
- CSMD3 (CUB and Sushi multiple domains 3)
- DST (dystonin)
- DYRK1B (dual specificity tyrosine phosphorylation regulated kinase 1B)
- EPHA6 (EPH receptor A6)
- ETV1 (ETS variant transcription factor 1)
- EXT1 (exostosin glycosyltransferase 1)
- FGFR3 (fibroblast growth factor receptor 3)
- FLI1 (Fli-1 proto-oncogene, ETS transcription factor)
- FN1 (fibronectin 1)
- GLYATL2 (glycine-N-acyltransferase like 2)
- GRIA3 (glutamate ionotropic receptor AMPA type subunit 3)
- GUCY2C (guanylate cyclase 2C)
- HNF1A (HNF1 homeobox A)
- ILK (integrin linked kinase)
- INPP5D (inositol polyphosphate-5-phosphatase D)
- ITPR2 (inositol 1,4,5-trisphosphate receptor type 2)
- KLK7 (kallikrein related peptidase 7)
- LRP2 (LDL receptor related protein 2)
- MAML3 (mastermind like transcriptional coactivator 3)
- MAP3K1 (mitogen-activated protein kinase kinase kinase 1)
- MAP3K14 (mitogen-activated protein kinase kinase kinase 14)
- MAPKAPK2 (MAPK activated protein kinase 2)
- MAST4 (microtubule associated serine/threonine kinase family member 4)
- MYLK (myosin light chain kinase)
- NACA (nascent polypeptide associated complex subunit alpha)
- NCAM1 (neural cell adhesion molecule 1)
- NEK3 (NIMA related kinase 3)
- NFATC1 (nuclear factor of activated T cells 1)
- NIN (ninein)
- NOTCH2 (notch receptor 2)
- NR1H2 (nuclear receptor subfamily 1 group H member 2)
- NUP214 (nucleoporin 214)
- NUP98 (nucleoporin 98 and 96 precursor)
- PALB2 (partner and localizer of BRCA2)
- PAX3 (paired box 3)
- PBK (PDZ binding kinase)
- PCDH15 (protocadherin related 15)
- PDE4DIP (phosphodiesterase 4D interacting protein)
- PIK3C2G (phosphatidylinositol-4-phosphate 3-kinase catalytic subunit type 2 gamma)
- PRG4 (proteoglycan 4)
- PRKDC (protein kinase, DNA-activated, catalytic subunit)
- ROR1 (ROR family WNT receptor 1)
- ROS1 (ROS proto-oncogene 1, receptor tyrosine kinase)
- SKP2 (S-phase kinase associated protein 2)
- SOX10 (SRY-box transcription factor 10)
- TAOK2 (TAO kinase 2)
- TCF12 (transcription factor 12)
- TCF21 (transcription factor 21)
- TEC (tec protein tyrosine kinase)
- TP53 (tumor protein p53)
- TP63 (tumor protein p63)
- TTN (titin)
- UNC13C (unc-13 homolog C)
- VEGFC (vascular endothelial growth factor C)
